# antisocial personality disorder

Organism: Mus musculus
Source: Rat Genome Database disease ontology annotations
Evidence codes: IAGP association of genotype and phenotype; ISO sequence orthology

A personality disorder that involves a pervasive pattern of disregard for, and violation of, the rights of others that begins in childhood or early adolescence and continues into adulthood.

Genes annotated directly (5):
- Maoa (monoamine oxidase A): ISO from CTD PMID:12161658
- Htr1b (5-hydroxytryptamine (serotonin) receptor 1B): susceptibility, ISO PMID:9819067
- Cacng8 (calcium channel, voltage-dependent, gamma subunit 8): IAGP from MouseDO
- Drd4 (dopamine receptor D4): ISO PMID:17587443 | susceptibility, ISO PMID:26648004
- Abcb1a (ATP-binding cassette, sub-family B member 1A): susceptibility, ISO PMID:25918995

Shown not to apply (1):
- Htr1b : no association, ISO PMID:11751038; ISO PMID:20575831

Identifier: DOID:10939
Synonyms: antisocial behavior; Antisocial Behavior Following Childhood Maltreatment, Susceptibility To; Antisocial Personalities; Antisocial Personality; Antisocial Personality Disorders; asocial personality
Parent terms: is a personality disorder
